HMDB Metabolites of Enzymes
Organism: Homo sapiens
Source: Harmonizome
Biomolecular interactions between metabolites and proteins, such as processing enzymes, curated from literature

Pentolinium: CHRNA10
Nickel: ADI1, AFP, FHIT
  Chemical element (nickel group element atom) with atomic number 28. (Chemical Entities of Biological Interest Ontology, CHEBI_28112)
Moclobemide: CYP1A2, CYP2C19, CYP2C9, CYP2D6, MAOA, MAOB
Niclosamide: CYP1A2, CYP2C9
Penbutolol: ADRB1, ADRB2
Levocabastine: HRH1, NTSR2
LysoPE(22:5(7Z,10Z,13Z,16Z,19Z)/0:0): ENPP2
Betahistine: HRH1, HRH3
(2-Naphthyl)methanol: ADH5
  A naphthylmethanol that is methanol in which one of the methyl hydrogens has been replaced by a (2-naphthyl) group. (Chemical Entities of Biological Interest Ontology, CHEBI_27615)
Felbamate: CYP2C19, CYP2E1, CYP3A4, GRIN2A, GRIN2B, GRIN3A
Pyridoxal: AOX1, GLDC, PDXK, PDXP, PHOSPHO2, PNPO
Kaempferol 3-glucuronide: UGT1A1, UGT1A4, UGT1A6, UGT1A9, UGT2B4, UGT2B7
Bendroflumethiazide: CA1, CA2, CA4, KCNMA1, SLC12A3, TPMT
  A sulfonamide consisting of 7-sulfamoyl-3,4-dihydro-2H-1,2,4-benzothiadiazine 1,1-dioxide in which the hydrogen at position 6 is substituted by a trifluoromethyl group and that at position 3 is substituted by a benzyl group. (Chemical Entities of Biological Interest Ontology, CHEBI_3013)
Mevalonic acid: HMGCR, MVK
  A dihydroxy monocarboxylic acid comprising valeric acid having two hydroxy groups at the 3- and 5-positions together with a methyl group at the 3-position. (Chemical Entities of Biological Interest Ontology, CHEBI_25351)
Diphenoxylate: OPRD1, OPRM1
  A piperidinecarboxylate ester that is the ethyl ester of difenoxin. (Chemical Entities of Biological Interest Ontology, CHEBI_4639)
Bretylium: ATP1A1
Zaleplon: AOX1, CYP3A4, CYP3A5, CYP3A7, GABRA1, TSPO
  A pyrazolo[1,5-a]pyrimidine having a nitrile group at position 3 and a 3-(N-ethylacetamido)phenyl substituent at the 7-position. (Chemical Entities of Biological Interest Ontology, CHEBI_10102)
Methoxsalen: CYP1A1, CYP1A2, CYP2A13, CYP2A6, CYP3A4
Aminosalicylic Acid: ALOX5, CHUK, MPO, PLA2G2E, PTGS2
Alvimopan: OPRD1, OPRK1, OPRM1
Tasosartan: AGTR1, AGTR2, CYP3A4
Nedocromil: CYSLTR1, CYSLTR2, FPR1, HSP90AA1, PTGDR
Cyclothiazide: CA1, CA2, CA4, FXYD2, SLC22A6
Allantoin: URAD
  An imidazolidine-2,4-dione that is 5-aminohydantoin in which a carbamoyl group is attached to the exocyclic nitrogen. (Chemical Entities of Biological Interest Ontology, CHEBI_15676)
Phenylephrine: ADRA1A, ADRA1B, ADRA2A, ADRA2B, G3BP1, MAOA
  A member of the class of the class of phenylethanolamines that is 2-(methylamino)ethanol substituted by a 3-hydroxyphenyl group at position 1. (Chemical Entities of Biological Interest Ontology, CHEBI_8093)
Menthol: OPRK1, TRPA1, TRPM8, TRPV3
Dofetilide: CYP3A4, KCNH2, KCNJ12
PG(18:3(6Z,9Z,12Z)/22:5(7Z,10Z,13Z,16Z,19Z)): LPGAT1
Trypanothione: RRM1, RRM2, RRM2B
  A glutathione derivative that has formula C27H49N9O10S2. (Chemical Entities of Biological Interest Ontology, CHEBI_17842)
3a,7a-Dihydroxy-5b-cholestane: ADH1A, AKR1C4, CYP27A1
